Organism: Mus musculus
Source: miEAA, GO Annotations indirect mature

microRNAs (3):
mmu-miR-155-5p, mmu-miR-20a-5p, mmu-miR-17-5p

microRNA set: mesonephric duct morphogenesis (GO:0072180)
